# miR-124-3p.2

Organism: Mus musculus
Source: TargetScan Mouse
Method: predicted from conserved seed matches in 3' UTRs; 8mer sites are usually the strongest, then 7mer-m8 and 7mer-A1

Predicted targets whose best site is 7mer-1a (192):
Plod2, Nrp1, Csgalnact2, S100pbp, Tbc1d1, Mtmr6, Pdcd10, Pcare, Egr1, Rnf20, Spopl, Cobll1, Mdga1, Nefm, Arhgef3, Spock1, Ubr3, Arpp19, Lmnb1, Vdac3, Snx13, Kics2, Rasal2, Proser1, Igf2r,
Vgll4, Dixdc1, Foxk2, Scn7a, Elovl2, Trabd, Slc2a13, Dhx40, P4ha2, Tial1, Rasl10b, Prox1, Pitpnm3, Syt14, Csnk1g2, Podxl, Cbln2, Fem1b, Pag1, Ugt8a, Phldb1, Shh, Bsn, Zdhhc23, Trim71,
Vps13a, Hdlbp, Rsbn1l, Entpd7, Tmem229a, Nrdc, Kif5a, Ecpas, Zfp654, Smarcc1, Zbtb5, Gcn1, Osbpl5, Cfl2, Akap6, Atp11a, Nedd4l, Cbx5, Ubox5, Socs3, Fam107b, Ppargc1b, Sdcbp, Ube2o, Agfg1,
Kcnh1, Glrb, Fbxl7, Zfand3, Plekha6, Nab1, Metap2, Fam89a, Slmap, Slc72a1, Cdc27, Ing1, Sptlc2, Dlgap2, Btaf1, Shroom3, Tiprl, Zbtb18, Ago2, Nek4, 2510009E07Rik, Srpx, Usp37, Rictor, Zeb1,
Klc2, Hoxa13, Zfp652, Syt11, Tafa2, Cdh11, Wdr20, Sec62, Csnk2a1, Acaca, Snrpb2, Kcnj3, Gigyf1, Gpat3, Ubl3, Akirin1, Tbc1d8b, B3galt1, C1ql3, Cpne8, Eif3j1, Ppp1r9a, Tpp2, Pja2, Cyld,
Arl8b, Sdk1, Kdm1b, Ago3, Erc2, Etv3, Ccdc88a, Slc25a1, Phc2, Adam23, Spred2, Epb41l3, Actb, Fsd1, Slk, Trim2, Agps, Peds1, Wdr33, Myo9b, Mrpl47, Rbm47, Abhd17c, Pde7b, Klf12,
Bicd1, Ncor2, Hoxd11, Rap1b, Nrp2, Ago1, Ythdf1, Nfia, Arf6, Repin1, Dyrk2, Prkcz, Slc35a1, Tbc1d14, Mn1, Arfip1, Zfpm2, Golt1b, Rap2c, 2310022B05Rik, Edc3, Magi2, Slc25a25, Mipol1, Cnrip1,
Prpf39, Kras, Aff3, Ppp4r1, Mtf2, Pofut3, Tcf20, Cadm2, Zfp362, Gpr22, Wapl, Vdac2, Ptp4a2, Dcun1d5, Ptgfrn, Atrx, Cdc6

Predicted targets whose best site is 7mer-m8 (540):
Scamp2, Parp1, Rab14, Pals2, Sgsm2, Txlna, Vangl1, L2hgdh, Sema6d, Lcor, Lmbrd2, Map3k3, Paqr8, Fndc10, Rab10, Snx30, Fermt2, Wdfy1, Kcnk3, Itga7, Sertad4, Ipo11, Zfp113, Bahd1, Sema6a,
Bach2, Lats1, Zfp148, Prr32, Eea1, Ak3, Usp48, Nr1d2, Hlf, Ark2c, Kdelr2, Gm45837, Eml6, Cdc42se2, Brwd1, Rbm15, Dip2b, Zbed4, Cers2, Col12a1, Qser1, Pmepa1, Mtmr2, Sestd1, Lonrf1,
Ptpn9, Akap19, 4930453N24Rik, Ppp2r5e, Man2a1, E2f6, Mga, Fa2h, Prdm11, Tia1, Bloc1s6, Usp24, Diaph2, Acvr1c, Sart3, Cacna2d2, Tmem184b, Lims1, Ncoa2, Snx18, Abr, Plag1, Zfyve21, Antxr2, Fam222b,
Dcp1a, Ermp1, Ednrb, Slc16a13, Ccdc177, Vps37b, Nr5a2, Zbtb41, Lzic, Myrip, Specc1l, Sap30l, Myh10, Srsf6, Sc5d, Snx4, Sar1b, Tjp1, Mef2a, Slc6a5, Zbtb7c, Parp8, Ipcef1, Fam135b, Col4a1,
Prlr, Ulk2, Dnm1, Stt3a, Tox, Tmtc1, Elk3, Inf2, Camta2, Cacnb4, Efnb2, Adipor2, Neurog3, Myh9, Enox1, Acvr2a, Akap17b, Kcnk2, Mvp, Zfp706, Apbb2, Fhip1b, Larp1, Mmd2, Lrrc1,
Greb1l, Minar1, Rnf11, Ptbp3, Cdr2l, Ttl, Vamp3, Stimate, Nacc1, Btbd10, Zfp503, Kdm5a, Osbp2, D16Ertd472e, Dnajb12, Meioc, Map7, Pdxk, Ndufb9, Pdcd6, Ust, Glt8d1, Ldhd, Dnajc1, Cstf3,
Sec13, Tanc2, Srgap3, Snai2, Zmat3, AI593442, Cops7b, Stk35, Eya1, Efna5, Mllt3, Lemd3, Rffl, Sh3bp5l, Gabrb1, Nup58, Nemp1, Nwd2, Naa15, Pard3, Kank4, Fam53b, Plxdc2, Rbm33, Irf2bp2,
Prr14l, Thrb, Rab34, Cntn1, Tmem109, Tob2, Ece1, Pld5, Ccdc92b, Tet1, Rsc1a1, Lipa, Bmpr1a, Pank3, Stat3, Pgrmc2, Slc15a4, Polr3g, Sh2b3, Cacna2d1, Tram2, Pogk, Mycbp, Ankrd13a, Fam177a2,
Nfix, Septin10, Srek1, Sirt7, Rsrc2, Scn4b, Grid1, Etnk1, Cebpg, Ric3, Sp3, Ypel5, Tent4b, Ston2, Rufy2, Pawr, Pgm2, Tfdp2, Sos1, Capn6, Oxsr1, Mtf1, Med26, Zfp219, Kank1,
Tm7sf2, Mmp16, Chic1, Sigmar1, Git2, Pter, Vat1, Ctns, Ccdc89, Helz, Dpysl5, Zbtb16, Ranbp10, Chp1, Cadps, Phactr2, Etf1, Arfgef2, Lmbr1, Rab43, Rybp, Iffo2, Arf2, Plagl2, Kcnj12,
Rufy3, Plxnb2, Anxa5, Gpc4, Akt3, Abhd2, Nhsl2, Plekhf2, Dusp15, Cert1, Emb, Rad17, Cdk6, Jazf1, Usp2, Pakap, Map1b, Xkr6, Epn2, Rnf144b, Vmp1, Zdhhc3, Pla2g12a, Slc7a8, Aspa,
Iqgap1, Tll1, Surf4, Yod1, Farp1, B4galt6, Wipf3, Gga1, Selenoi, Neurod1, Ahr, Fzd5, Ddx6, Gria2, Pdpr, Neurl1b, Zdhhc17, Mylk4, Ssr1, Kctd12, Lrrc8c, Sri, Glce, Prr5l, Crebrf,
Morc4, Bmpr1b, Spindoc, Parp16, Wsb2, Fkbp1b, Zbtb38, Tbr1, Adamts3, Vdr, Gli3, F11r, Ezh2, Ap3m1, Arih1, Arfgef3, Paqr9, Cnot2, Mecp2, Zbtb7b, Gga2, Hipk1, Ube2b, Them6, Slc48a1,
Dcaf12l1, Tmem181a, Dhcr24, Mark1, Ogfod3, Mpzl1, Ddi2, Ccnd2, Traf3, Qki, Creb1, Wipf2, Baz2b, Bcl2l13, Mmp15, Slc41a2, Plekhh1, Dnaaf9, Slc35f5, Kcna2, Osbpl3, Pid1, Thap2, Tead1, Mpc1,
Bmp3, Lman2l, Pttg1ip, Pecr, Lpcat3, Atp6v0a2, Scd1, Arhgef4, Synj2bp, Rhou, Scd2, Prkag2, Slc16a14, Nek9, Rasgef1a, Cacnb2, Osbp, Jam2, Pdk2, Gna13, Tubg1, Sorcs2, Mtr, Bpnt2, Myadm,
Eya2, Wipf1, Dmd, Clic6, Rab4a, Mief1, Icmt, Nfatc1, Frmd4a, Bcl2l11, Itfg1, Ift88, Slitrk6, Dcaf8, Plxna3, Lrfn1, Mocs1, Cpox, Ptgr3, Aak1, Sdccag8, Slain2, Phtf2, Sp2, Ptprd,
Cdyl2, Akt2, Kctd8, Thop1, Tspoap1, Spry2, Mecom, Cdon, Atp7a, Nckipsd, Pcdh1, Smad4, Tacc1, Gria3, Chodl, Lpcat2, Nacc2, Trps1, Chst1, Hspa4, Rlim, Ptbp1, Tor1aip2, Otud4, Hrh1,
Zranb2, Map2k4, Tmem263, Yeats2, Jph1, Rnf217, Macf1, Piezo2, Bend3, Lhx2, Usf3, Ascc2, Tmem178b, Znrf3, Dctn4, Gnpda2, Dennd4c, B230219D22Rik, Rtn3, Asxl2, Gprin3, Nxt2, Pdzd2, Flot2, Cgn,
Phf6, Capn2, Rcbtb2, Hif1an, Drd2, Arhgap32, Tmem168, Cnn3, Slc10a7, Slc25a30, Ndfip1, Susd6, Sbk1, Zcchc24, Six4, Xkr7, Lin28b, Ryr2, Plscr3, Jade1, Lclat1, Dpy19l3, Slc4a8, Lrrc57, Galnt1,
Rubcn, Ube2v2, Dync1li2, Serp1, Nptn, Rnf144a, Lmf2, Ddx5, Xrcc6, Tmem178, Klhl42, Strn, Ttc3, Fbrsl1, Prkd1, Myzap, Fam177a, Rdh11, Cul5, Ppfibp2, Egr2, Atpaf1, Ugcg, Grin2a, Sugt1,
Lpp, Osbpl11, Atf7, Nav2, Acsl1, Dtna, Gnaq, Mtcl2, Ppp6r3, Akap5, Itpripl2, Ptbp2, Gas2l1, Klf16, Rxra, Rhoq, Otud3, Smarcad1, Ppp2r5a, Tm4sf19, Htr2c, Macrod2, Tmed1, Ube2w, Cxadr,
Phldb2, Adgra2, Htr2a, Nfic, Chst14, Nol4, Abhd3, Nhlrc2, Ggt7, Strn3, Edem1, Gdap2, Snx9, Eya3, Xylt1

Predicted targets whose best site is 8mer (437):
0610030E20Rik, 2900026A02Rik, 9330159F19Rik, Aard, Abca2, Abcc4, Acaa2, Acss1, Acvrl1, Adat1, Aff4, Agxt2, Ahcyl1, Ahnak, Aida, Ak4, Akt1s1, Alcam, Aldh6a1, Alg2, Alk, Alx1, Ammecr1, Amotl1, Ampd3,
Ankfy1, Anxa11, Anxa7, Arg2, Arhgdia, Arhgef38, Arhgef7, Asb1, Asf1a, Atf7ip, Atg4c, Atmin, B4galnt3, B4galt1, Bace1, Bmp6, Brwd3, C1galt1, Cacng5, Camk4, Casc3, Cask, Cbfb, Cbln4, Ccar1,
Ccdc117, Ccdc50, Ccdc6, Ccl2, Ccnt2, Ccny, Cd164, Cdc14a, Cdk13, Cdk18, Cep152, Cep350, Chmp2b, Chsy1, Cirsr, Cldn11, Clock, Cntn3, Cntnap5b, Cntnap5c, Col8a1, Cotl1, Cpne5, Cpt1a, Cript,
Crtc3, Csnk1g1, Cstf2, Ctdsp2, Ctdspl, Cux1, Dennd11, Dennd1b, Desi2, Diaph1, Dicer1, Dio2, Dmxl1, Dnase2a, Dpy19l4, Dync1li1, E130308A19Rik, Ebf1, Ebf3, Elavl1, Elk4, Ell2, Elovl1, Elovl5, Eml5,
En2, Enpp4, Entpd5, Epha3, Epha7, Erap1, Erf, Erg28, Ern1, Esrp1, Esyt2, Ets1, Etv1, Extl3, Eya4, Fam199x, Fam219a, Fam219b, Fam78a, Fam78b, Far1, Fbxo28, Fbxo30, Fbxo40, Fgfr2,
Fhip1a, Fkbp15, Fnbp1l, Foxq1, Frmd4b, Frmd8, Fsd1l, Fzd8, Gabpb2, Gabra6, Gabrg3, Gas1, Gas2, Gcnt3, Gltp, Gm15440, Gm21976, Golm2, Gosr2, Gpm6b, Gpr37, Gpr50, Gpr85, Gria4, Gucd1,
Gzf1, H2-DMa, Hace1, Hdac4, Hdac5, Hepacam, Hhex, Hipk3, Hmgxb4, Ide, Ifit1bl1, Igdcc4, Igsf11, Inpp5b, Ist1, Itga11, Itga6, Itga8, Itgb8, Itpr3, Jag1, Jakmip1, Jmjd6, Katna1, Katnbl1,
Kcnb2, Kcng3, Kcnj2, Kcnk10, Kcnq2, Kcnq5, Kcnt2, Kcnv1, Kdm5c, Klf13, Klf4, Klhl17, Klhl21, Klhl24, Klhl28, Kmt2e, Lamc1, Lamp2, Lancl3, Larp4b, Lcp1, Limch1, Lipe, Litaf, Lmna,
Lpin1, Lrig1, Lrp6, Lrrc58, Lrrc75a, Lysmd3, Magt1, Map3k2, Map4k5, Mapk10, Mapk14, Mapk4, Mapre1, Marchf7, Marchf8, Mb21d2, Mbd5, Mboat2, Med12l, Med19, Miga1, Miga2, Mitf, Mkln1, Mtdh,
Mtmr12, Mtpn, Mtx3, Mylip, Mynn, Myo10, Myo1c, Myo5a, Myorg, Myrf, Nav1, Nav3, Negr1, Nfatc2ip, Nfib, Nkain2, Nploc4, Nr1h5, Nr3c1, Nr3c2, Ntrk3, Ogfrl1, Onecut3, Osbpl6, Otud1,
P2rx7, Pabir2, Pak4, Palld, Pam, Papolg, Paxbp1, Pcdh8, Pcgf5, Pcsk6, Pcyox1, Pde3b, Pde4a, Pde4d, Pde7a, Pea15a, Peg3, Pgap1, Pgf, Pgr15l, Phf19, Pias1, Pik3c2a, Pik3ca, Pkn2,
Plcxd3, Plekhm3, Pnn, Ppara, Ppm1f, Ppp1r13l, Ppp1r3d, Ppp6r2, Pptc7, Prkaa2, Prkg1, Prkx, Prpf40a, Prrc1, Prtg, Psmb5, Ptpn1, Ptpn12, Pura, Pxk, Rab11a, Rab27a, Rab2a, Rab9b, Rala,
Ralgps1, Ralgps2, Rap2a, Rap2b, Rapgef1, Rapgef2, Rasd2, Raver1, Raver2, Rbm20, Rbm24, Rbms1, Rbms3, Rcor1, Rd3, Reep1, Rela, Rere, Rfc1, Rfx1, Rfx3, Rgs9, Rhbdl3, Rhog, Ripk2,
Rnf128, Rnf216, Rnpepl1, Ro60, Rock1, Rock2, Rpia, Rps6kb1, Rragd, Rreb1, Rrp36, Rwdd4a, Ryr3, Samd12, Sash1, Sdad1, Sec61a2, Sec63, Sema6c, Septin11, Sertad3, Setbp1, Sfrp4, Sft2d3, Sgcd,
Sgpl1, Sirt1, Slc16a1, Slc1a4, Slc25a20, Slc27a6, Slc2a12, Slc31a1, Slc31a2, Slc35b2, Slc37a1, Slc39a9, Slc40a1, Slc4a7, Slc50a1, Slc6a2, Slc71a2, Slc8a1, Slc9a3, Slc9a6, Slit3, Sncaip, Snip1, Snx6, Sord,
Sox12, Sox9, Spry1, Ssh1, St8sia1, Stag2, Stk4, Suclg2, Sympk, Sync, Tacc2, Tarbp1, Tbc1d9b, Tcf3, Tex26, Tex261, Tfe3, Tgoln1, Thsd7b, Thumpd3, Tmcc3, Tmem129, Tmem248, Tmem74, Tmem87b,
Tmem8b, Top3a, Tor3a, Traf6, Triap1, Trim14, Tspan11, Tspear, Ttc9, Tub, Ubxn2a, Uggt1, Unc119b, Usp14, Usp53, Vangl2, Vat1l, Vsnl1, Vwa8, Xpo4, Yipf6, Zbtb20, Zbtb3, Zbtb39, Zbtb7a,
Zcchc14, Zdhhc20, Zdhhc7, Zdhhc8, Zfp292, Zfp326, Zfp36l2, Zfp449, Zfp605, Zfp608, Zkscan3, Zscan18
